Organism: Saccharomyces cerevisiae S288C
Source: Saccharomyces Genome Database phenotype annotations

Genes whose perturbation gives this phenotype (2):
- RPS14B (40S ribosomal protein uS11 RPS14B): unspecified, classical genetics PMID:6338478
- RPS14A (40S ribosomal protein uS11 RPS14A): unspecified, classical genetics PMID:6338478

Phenotype: resistance to chemicals: increased (cryptopleurine)
Parent terms: is a resistance to chemicals: increased
